Organism: Homo sapiens
Source: LncTarD

Positively regulated targets (1):
- TLR4 (toll like receptor 4): Osteoarthritis, ceRNA(miR-15a-5p), NF-kB signaling pathway(+);cell injury(+); PMID 32931797

Regulator (lncRNA or gene): ARFRP1 (ARF related protein 1)
